# mapk10

Organism: Homo sapiens
Source: Harmonizome dataset GeneRIF Biological Term Annotations
Set type: biological term
Association: gene-biological term associations from literature-supported statements describing functions of genes
Measurement: association by literature curation

mitogen-activated protein kinase 10. The protein encoded by this gene is a member of the MAP kinase family. MAP kinases act as an integration point for multiple biochemical signals, and are involved in a wide variety of cellular processes such as proliferation, differentiation, transcription regulation and development. This protein is a neuronal-specific form of c-Jun N-terminal kinases (JNKs). Through its phosphorylation and nuclear localization, this kinase plays regulatory roles in the signaling pathways during neuronal apoptosis. Beta-arrestin 2, a receptor-regulated MAP kinase scaffold protein, is found to interact with, and stimulate the phosphorylation of this kinase by MAP kinase kinase 4 (MKK4). Cyclin-dependent kianse 5 can phosphorylate, and inhibit the activity of this kinase, which may be important in preventing neuronal apoptosis. Four alternatively spliced transcript variants encoding distinct isoforms have been reported. [provided by RefSeq, Jul 2008] (NCBI Entrez Gene Database, 5602)

Genes (3):
ATG9A, MAPK10, MIR29B1
